# granule cell

Organism: Danio rerio
Source: FishEnrichr library Phenotype GeneRIF Predicted zscore
Set type: genes predicted for the term from their co-expression with genes already linked to it

Genes (114):
- pwp2h (PWP2 small subunit processome component)
- hcfc1a (host cell factor C1a)
- hmmr (hyaluronan mediated motility receptor)
- top2a (DNA topoisomerase II alpha)
- slc25a25a (solute carrier family 25 member 25a)
- asb11 (ankyrin repeat and SOCS box containing 11)
- cdt1 (chromatin licensing and DNA replication factor 1)
- sass6 (SAS-6 centriolar assembly protein)
- itga5 (integrin subunit alpha 5)
- pak4 (p21 protein (Cdc42/Rac)-activated kinase 4)
- znf574 (zinc finger protein 574)
- npc1 (Niemann-Pick disease, type C1)
- ror2 (receptor tyrosine kinase-like orphan receptor 2)
- lnx2b (ligand of numb-protein X 2b)
- rab8a (RAB8A, member RAS oncogene family)
- rac1a (Rac family small GTPase 1a)
- ryk (receptor like tyrosine kinase)
- mid1ip1l (MID1 interacting protein 1, like)
- uhrf1 (ubiquitin-like with PHD and ring finger domains 1)
- dkc1 (dyskerin pseudouridine synthase 1)
- cnp (2',3'-cyclic nucleotide 3' phosphodiesterase)
- kif11 (kinesin family member 11)
- brd2a (bromodomain containing 2a)
- ahctf1 (AT-hook containing transcription factor 1)
- gna13b (G protein subunit alpha 13b)
- vangl2 (VANGL planar cell polarity protein 2)
- buc (bucky ball)
- chd7 (chromodomain helicase DNA binding protein 7)
- rarab (retinoic acid receptor, alpha b)
- dvl2 (dishevelled segment polarity protein 2)
- smad5 (SMAD family member 5)
- smad2 (SMAD family member 2)
- vox (ventral homeobox)
- rbpja (recombination signal binding protein for immunoglobulin kappa J region a)
- snai1a (snail family zinc finger 1a)
- ctcf (CCCTC-binding factor (zinc finger protein))
- fzd7b (frizzled class receptor 7b)
- fbl (fibrillarin rRNA 2'-O-methyltransferase)
- hells (helicase, lymphoid specific)
- vrtn (vertebrae development associated)
- aurka (aurora kinase A)
- dock1 (dedicator of cytokinesis 1)
- elavl1a (ELAV like RNA binding protein 1a)
- mylipa (myosin regulatory light chain interacting protein a)
- stm (starmaker)
- has2 (hyaluronan synthase 2)
- racgap1 (Rac GTPase activating protein 1)
- slc43a1a (solute carrier family 43 member 1a)
- tbx16 (T-box transcription factor 16)
- cyp11a1.1 (cytochrome P450 family 11 subfamily A member 1, tandem duplicate 1)
- akap12b (A-kinase anchoring protein 12b)
- metap2b (methionyl aminopeptidase 2b)
- cxcr4a (C-X-C motif chemokine receptor 4a)
- aurkb (aurora kinase B)
- dtl (denticleless E3 ubiquitin protein ligase adapter)
- plk1 (polo-like kinase 1 (Drosophila))
- tbp (TATA box binding protein)
- cxcl11.1 (C-X-C motif chemokine ligand 11, tandem duplicate 1)
- ctnna1 (catenin alpha 1)
- nipblb (NIPBL cohesin loading factor b)
- fgfr1a (fibroblast growth factor receptor 1a)
- sox3 (SRY-box transcription factor 3)
- axin1 (axin 1)
- pou5f3 (POU domain, class 5, transcription factor 3)
- ncaph (non-SMC condensin I complex, subunit H)
- sox19b (SRY-box transcription factor 19b)
- bmp15 (bone morphogenetic protein 15)
- irag2 (inositol 1,4,5-triphosphate receptor associated 2)
- sall4 (spalt-like transcription factor 4)
- gdf3 (growth differentiation factor 3)
- apela (apelin receptor early endogenous ligand)
- ezh2 (enhancer of zeste 2 polycomb repressive complex 2 subunit)
- esco2 (establishment of sister chromatid cohesion N-acetyltransferase 2)
- csnk1da (casein kinase 1, delta a)
- smarca4a (SWI/SNF related BAF chromatin remodeling complex subunit ATPase 4a)
- cdh1 (cadherin 1, type 1, E-cadherin (epithelial))
- nucleolin (nucleolin multifunctional protein)
- ncapd2 (non-SMC condensin I complex, subunit D2)
- mych (myelocytomatosis oncogene homolog)
- cnot8 (CCR4-NOT transcription complex, subunit 8)
- hdac1 (histone deacetylase 1)
- desi2 (desumoylating isopeptidase 2)
- arf5 (ADP-ribosylation factor 5)
- ddx39ab (DExD-box helicase 39Ab)
- her5 (hairy-related 5)
- ttk (ttk protein kinase)
- rrm2 (ribonucleotide reductase M2 polypeptide)
- aspm (assembly factor for spindle microtubules)
- snu13b (SNU13 homolog, small nuclear ribonucleoprotein b (U4/U6.U5))
- caprin2 (caprin family member 2)
- brca2 (BRCA2 DNA repair associated)
- elavl2 (ELAV like RNA binding protein 2)
- snw1 (SNW domain containing 1)
- sox11b (SRY-box transcription factor 11b)
- acvr1l (activin A receptor, type 1 like)
- gspt1l (G1 to S phase transition 1, like)
- tdgf1 (teratocarcinoma-derived growth factor 1)
- spns1 (SPNS lysolipid transporter 1, lysophospholipid)
- itpr3 (inositol 1,4,5-trisphosphate receptor, type 3)
- jmjd6 (jumonji domain containing 6, arginine demethylase and lysine hydroxylase)
- tcf3a (transcription factor 3a)
- nus1 (NUS1 dehydrodolichyl diphosphate synthase subunit)
- prmt6 (protein arginine methyltransferase 6)
- epb41l5 (erythrocyte membrane protein band 4.1 like 5)
- nanog (nanog homeobox)
- bptf (bromodomain PHD finger transcription factor)
- ssrp1a (structure specific recognition protein 1a)
- mapk14a (mitogen-activated protein kinase 14a)
- cdc6 (cell division cycle 6 homolog (S. cerevisiae))
- cdc25b (cell division cycle 25B)
- flii (FLII actin remodeling protein)
- tgfb1b (transforming growth factor, beta 1b)
- mtrex (Mtr4 exosome RNA helicase)
- vgll4l (vestigial like 4 like)
